Organism: Homo sapiens
Source: Enrichr library Elsevier Pathway Collection
Set type: genes taking part in a curated pathway
Resource: http://www.transgene.ru/disease-pathways/

Genes (48):
ADAM17, ARG1, B2M, BIN1, CD247, CD274, CD276, CD46, CD55, CD59, CD80, CD86, CSF2, CSF3, CTLA4, EIF2AK4, ENTPD1, FASLG, HLA-A, HLA-B, HLA-E, HLA-G, IDO1, IL10, IL13,
IL4, IL6, KLRK1, LAG3, LGALS1, MICA, MICB, NLRC5, NOS2, NT5E, PDCD1, PDCD1LG2, PSMB8, PSMB9, SELL, SLC3A2, SLC7A11, TAP1, TAP2, TAPBP, TDO2, TNF, VTCN1

Set: Proteins with Altered Expression in Cancer Immune Escape
